# cytoplasmic ribonucleoprotein granule (GO:0036464)

Organism: Caenorhabditis elegans
Source: WormEnrichr library Coexpression Predicted GO Cellular Component 2018
Set type: genes predicted for the term from their co-expression with genes already linked to it

Genes (111):
cdc-48.1 gld-3 mes-1 cye-1 sep-1 npp-10 usip-1 cgh-1 kca-1 ced-3 ufd-3 hcp-1 mex-5 mes-4 nmy-2 orc-1 npp-9 plk-2 zim-3 tim-1 clk-2 ifet-1 tpxl-1 cpb-3 smc-6
eif-2A fsn-1 rpt-1 ani-1 mex-6 act-2 rga-3 dna-2 drp-1 T12C9.7 ima-2 pold-1 nasp-2 puf-8 meg-1 tdpt-1 scc-1 wago-1 meg-2 gls-1 cdt-2 mex-1 uba-1 dog-1 ntl-2.2
icp-1 mut-7 cec-10 rpn-5 lex-1 klp-19 zyg-11 gpd-4 imb-3 mre-11 oma-2 wee-1.3 abi-1 gla-3 F52B5.2 rnp-8 plk-1 spn-4 mcm-2 cdc-25.1 gld-1 dgtr-1 rde-3 gld-4 snpc-1.2
isw-1 hop-1 chl-1 parp-1 pqn-59 such-1 glp-1 rsa-2 rad-54.L tbc-2 meg-4 aka-1 mrp-4 rme-2 puf-5 sumv-1 cyk-4 cyb-2.1 rpn-2 daf-18 hira-1 gpd-1 wdr-5.3 usp28 ima-1
deps-1 gon-14 sup-17 hrde-1 cyb-2.2 rad-51 rcor-1 zyg-9 hsr-9 tbp-1 rpn-1
